Compounds and their targets, Probes & Drugs
Organism: Homo sapiens

PD179328: OPRM1 (biochemical pActivity 10.12; cellular pActivity 9.47); OPRD1 (biochemical pActivity 9.39; cellular pActivity 9.32); OPRK1 (cellular pActivity 9.39)
Ac-RYYRIK-GGG-K-(NH2)-YRFB-GGGGG: OPRM1 (biochemical pActivity 10.32); OPRL1 (cellular pActivity 10.1)
Dmt-Sar-Phe-D-2-Nal-NH: OPRM1 (biochemical pActivity 11.0; cellular pActivity 9.19)
Eupatilin: OPRM1 (biochemical pActivity 4.55); HDAC6 (biochemical pActivity 5.88); OPRD1 (biochemical pActivity 4.92)
H-Tyr-Tic-OH: OPRM1 (biochemical pActivity 4.55); OPRD1 (biochemical pActivity 6.72)
PD241801: OPRM1 (biochemical pActivity 4.77)
??Casomorphin, bovine: OPRM1 (biochemical pActivity 4.91)
THEBAINE: OPRM1 (biochemical pActivity 5.13)
NPY-(22-36) (pig): OPRM1 (biochemical pActivity 5.14); NPY2R (agonist; biochemical pActivity 7.4)
PD132893: OPRM1 (biochemical pActivity 5.15); OPRK1 (biochemical pActivity 7.81)
Salvinorin B Mesylate : OPRM1 (biochemical pActivity 5.17); OPRK1 (biochemical pActivity 8.64; cellular pActivity 7.52)
DIHYDROAKUAMMINE: OPRM1 (biochemical pActivity 5.22)
CARBOXYFENTANYL: OPRM1 (biochemical pActivity 5.27; cellular pActivity 5.1); OPRD1 (biochemical pActivity 5.03; cellular pActivity 4.86)
BAY-7424: OPRM1 (biochemical pActivity 5.33)
TIPPpsi: OPRM1 (biochemical pActivity 5.49); OPRD1 (inverse agonist; biochemical pActivity 9.0)
AMINOFENTANYL: OPRM1 (biochemical pActivity 5.68); OPRD1 (biochemical pActivity 4.89)
deltorphin II: OPRM1 (biochemical pActivity 5.71); OPRD1 (biochemical pActivity 7.62)
PD188723: OPRM1 (biochemical pActivity 5.77); OPRD1 (biochemical pActivity 5.75)
Tyr-Sar-Phe-D-2-Nal-NH2: OPRM1 (biochemical pActivity 5.81; cellular pActivity 7.5)
H-Dmt-Tic-(2S,3S)-beta-MeCha-Phe-OH: OPRM1 (biochemical pActivity 5.85); OPRD1 (biochemical pActivity 9.32)
D-Phe-Cys-Tyr--Trp-Lys-Thr-Pen-Thr-NH2: OPRM1 (biochemical pActivity 5.87)
Tyr-Pro-D-Phg-Phe-NH2: OPRM1 (biochemical pActivity 5.87); OPRD1 (biochemical pActivity 5.68)
NORMEPERIDINE: OPRM1 (biochemical pActivity 5.96)
H-mCpa-ser-Gly-Phe-Leu-Thr-OH: OPRM1 (biochemical pActivity 5.96); OPRD1 (biochemical pActivity 6.76)
ZOLUNICANT: OPRM1 (biochemical pActivity 5.96); OPRK1 (biochemical pActivity 5.29); OPRD1 (biochemical pActivity 5.44)
PD187274: OPRM1 (biochemical pActivity 5.97)
U-69593: OPRM1 (biochemical pActivity 5.97); OPRD1 (biochemical pActivity 6.0); OPRK1 (biochemical pActivity 8.43)
Tyr-Pro-Phg-Pro-NH2: OPRM1 (biochemical pActivity 5.98)
Tyr-D-Ala-Gly-NMePhe: OPRM1 (biochemical pActivity 6.0)
N-alpha-amidino-Tyr(Me)-Pro-Trp-Phe-NH2: OPRM1 (biochemical pActivity 6.05); OPRD1 (biochemical pActivity 5.6)
H-2',6'-dimethyltyrosine-Tic-OH: OPRM1 (biochemical pActivity 6.05); OPRK1 (biochemical pActivity 4.43); OPRD1 (biochemical pActivity 8.8; cellular pActivity 8.48)
PD150614: OPRM1 (biochemical pActivity 6.08); SIGMAR1 (biochemical pActivity 7.63)
MACIMORELIN: OPRM1 (biochemical pActivity 6.12); GHSR (agonist; biochemical pActivity 7.81; cellular pActivity 6.91; drug target)
Tyr-Pro-Hfe-Pro-NH2: OPRM1 (biochemical pActivity 6.23)
H-Dmt-Tic-(2R,3R)-beta-MeCha-Phe-OH: OPRM1 (biochemical pActivity 6.24); OPRD1 (biochemical pActivity 8.7)
PD188720: OPRM1 (biochemical pActivity 6.24); OPRD1 (biochemical pActivity 8.81)
H-mCpa-ala-Gly-Phe-leu-OH: OPRM1 (biochemical pActivity 6.25); OPRD1 (biochemical pActivity 6.27)
Benzylfentanyl: OPRM1 (biochemical pActivity 6.28); SIGMAR1 (biochemical pActivity 6.62)
[Tyr-Pro-Phe-Phe-NH-]2: OPRM1 (biochemical pActivity 6.29); OPRD1 (biochemical pActivity 6.14)
PD133046: OPRM1 (biochemical pActivity 6.32; cellular pActivity 6.75)
